Organism: Homo sapiens
Source: miEAA, TAM Function precursor

microRNAs (2):
- hsa-mir-132
- hsa-mir-212

microRNA set: Regulation of GnRH Pathway
